# PMC7066331-mmc2.xlsx-PGC Vs PGCLCext dwInPGCLCext-Down Regulated Genes In D4C10 PGCLCs Compared To PGC FoldChange 4 Padj 0 05 RPKM In Either Type Is Greater Than 1

Organism: Homo sapiens
Source: Enrichr library Rummagene signatures
Set type: gene sets mined from supplementary tables of open-access papers
Resource: https://rummagene.com/

Labelled down (191):
A2M, ABRAXAS1, AFF3, AGBL5, AKAP11, ANKRD12, ANKRD26, APLF, ARHGEF26, ARID4A, ATP9A, BBOF1, BBX, BEND4, BMERB1, BRWD1, BTBD8, CALCOCO2, CAPRIN2, CCDC152, CCDC171, CCDC181, CCNO, CDKN2D, CENPH,
CENPK, CENPU, CEP162, CEP19, CEP85, CEP85L, CHGB, CKS2, CLTRN, CMC4, COQ8A, CPEB1, CRAMP1, CREBRF, CST6, CYP26A1, DDX25, DGKE, DMRT1, DNAJA4, DPEP3, DTX1, DUSP9, DZIP3, EFCAB7,
ELOVL2, EPB41L5, ESCO2, FAM120C, FAM216A, FAM50B, FBXO25, FMR1, GABRE, GAREM1, GATM, GKAP1, GREB1L, H1-1, H1-6, H2BC11, H2BC13, H2BC5, H3C13, H3C14, H3C15, HECA, HHEX, HLF, HLTF,
HOXB3, HOXB5, HSF2, HSPA4L, IFT88, IQCB1, JADE3, KDM1B, KIAA1328, KICS2, KIF24, KIF27, KIF3A, KLF11, KLHL15, KNL1, LIN7B, LSM11, M1AP, MAP1LC3B, MAP1LC3B2, MAPDA, METTL21A, METTL24, MFSD6,
MLYCD, MMP11, MNS1, NEIL2, NME5, NMU, NR6A1, OARD1, PACRGL, PCLO, PELI2, PHF8, PHKA2, PROSER2, PSIP1, PSMD10, PTBP2, RANBP17, RANBP2, RARB, RASAL2, RBKS, RBM11, REC8, RNF19B,
RPS18, RPS6KA6, RRAGB, RSPH1, SAMTOR, SCAPER, SCML2, SEMA4F, SHOC2, SIX1, SKAP2, SLC12A6, SMC3, SMIM19, SNX30, SOD2, SPA17, SPATA17, SPINK2, SRSF12, STK33, SYNM, TAF4B, TAF9B, TCP11L2,
TDRD1, TEX30, TMEM107, TOMM34, TP53INP1, TSPYL2, UGT8, UIMC1, ULK2, USP31, VMA21, WASF3, WASH2P, WASH3P, WASH4P, WASH6P, WASHC1, WDPCP, WDR19, WDR44, WDR47, WIPF3, XKR9, YY2, ZBTB11,
ZCCHC2, ZCWPW1, ZCWPW2, ZNF121, ZNF280B, ZNF280C, ZNF473, ZNF518A, ZNF557, ZNF558, ZNF597, ZNF606, ZNF729, ZNF879, ZNF880, ZNRF2

Study: PMC7066331
